NONHSAG047924
Homo sapiens, miEAA, NPInter mature

microRNAs (2):
- hsa-miR-486-3p
- hsa-miR-1249-3p
